Transcription factor: HEY2 (hes related family bHLH transcription factor with YRPW motif 2)
Species: Homo sapiens
Database: ChEA3 tissue library, cervix
Content: genes co-expressed with the factor in samples of this tissue

Co-expressed genes (300):
OTX1, BARX1, RTN4RL2, RP11-80H5.5, ATP6V0C, CPLX1, EFNA2, ZNF296, AC112497.1, RPRM, CBFA2T3, PVRIG2P, SOX18, DLX3, RTN4R, TLX3, SNCG, MMP15, NICOL1, MLF2, CBX8, AC006011.4, NHLH1, KLF18, MIF,
RTL8A, ISL2, KRTAP5-1, ATN1, FAM174C, DRD4, DDX54, SPATC1L, LTBR, MRPL4, RTN4RL1, RAB5C, EMC6, CTXN1, HOXC13, MRPS34, CCDC124, NR1H2, IQSEC2, LRRC26, ZNF777, GADD45GIP1, AC003006.7, B4GALT3, CTU1,
MEF2B, GRIN2D, PEMT, NDUFB10, BTN1A1, RP11-342M3.2, GFY, NKX2-8, UBQLN4P1, RNF126, WBP2, CCDC166, NKX2-1, RTL8C, CCNO, C6orf136, GRINA, NME4, SDF2L1, GDPD3, CALY, LLNLR-304A6.2, LYPD3, ALKBH7, GET3,
AC129492.1, SLC25A6, CACNG3, HPD, ALG3, RPL36, ORAI1, FOXO6, TMEM92, LRFN1, DHRSX, AL034550.1, TESC, ZNF579, ZG16B, PLPPR2, ARL8A, DLX4, MNX1, ADAMTSL5, S1PR5, SGCA, SAP25, NR2F6, ABCC11,
LMAN2, USP2, CCDC116, RPS15, PPP1R14D, TESK1, ZNRF2P1, POLRMTP1, MRPL41, RAB40C, FAM78A, C19orf53, KRT83, METTL26, OAF, ZNF385A, POMGNT2, CLPP, AMHR2, AC009299.5, CBX4, TRIM6-TRIM34, PRRX2, MCRIP2P1, INO80B,
GJD3, ZNF628, RP5-862P8.3, BPIFB4, CSAG4, CCNP, PIK3R2, AKT1S1, NRGN, LAGE3, MAPK4, TUFM, ZIC2, CCDC102A, TEAD4, TSR3, CXXC1, PIERCE1, BCL9, FAM171A2, RP1-4G17.5, GPX4, FBXL16, DOK4, SLC25A22,
CHCHD6, FSCN1, REEP6, RP1-169K13.3, CYB5R3, SYT7, PEX14, ATP5MF-PTCD1, CARM1, IDH3G, ITPKA, SLC6A19, MPV17L2, IRX3, RHOV, RAB11B, P2RY11, GALR2, CFL1P5, ADM5, ASS1P12, TRIR, RNASEK, CH507-9B2.2, INPP5J,
ENTREP3, RP5-1061H20.3, RPS11, RP13-128O4.3, RNF44, CCER2, MRPL34, CAMK2N2, ATP5F1D, FOXA1, CDC34, RP11-540D14.8, FCHO1, PHF23, RP1-179P9.3, RP11-697E2.7, RRAS, GSK3A, SBK2, CTD-2410N18.5, COX5B, AC068134.10, CAMSAP3, SOX12, FRAT2,
DMTN, CCDC107, MBD6, POLR2L, MAP1S, ARHGDIA, VKORC1, AC005077.14, TMEM160, CHERP, DDX41, SETD1A, IGSF8, CSAG1, MAGEB6, RP11-831H9.11, WBP1LP2, PLK1, DDA1, CLPTM1, RHOT1P3, PAK4, DNMT3B, PPIB, IMPDH1,
CHCHD10, GAL3ST2, TICAM1, CDR2L, PAGE1, PFDN6, KLHL38, TRAP1, MT-ND1, SSTR5, MAP2K7, HECTD3, PDXP, MCAT, PRICKLE3, ZC3H18, SIX2, IGHVII-44-2, AMH, DDX23, NXPH4, STBD1, CCDC137, MSLNL, UBE2M,
PFN1, CLDND2, DNAAF3, DNMT3L, TFPT, USF2, SLC39A3, MON1A, CACNB2, RPS26P31, SERPINH1, YJU2, NLGN3, BSG, EFNA3, CDKN2A, CTAG2, HCN2, RP11-474G23.1, AC009065.1, FAM222B, CYCSP6, FKBP8, POLDIP3, MED25,
ISM1, TMEM147, PYCR1, FAM131C, FGFRL1, TLE5, PRR7, NKD2, MRPL23, HMG20B, UBE2O, BORCS6, SCYL1, TRIP10, CBX2, SHD, CREB3L1, LHPP, PRG2, BRINP3, CRTC2, RPS16, HSPBP1, EXOSC4, CTD-2134P3.2
